Factor: ZNF316 (zinc finger protein 316) (part 3 of 3)
Species: Homo sapiens
Database: GTRD 20.06
Method: at least one ChIP-seq meta-cluster of the factor in the promoter, -1000 to +100 bp from the transcription start site

Bound genes, continued:
ZNF7, ZNF703, ZNF705A, ZNF706, ZNF711, ZNF74, ZNF740, ZNF75A, ZNF767P, ZNF770, ZNF771, ZNF783, ZNF837, ZNF84, ZNF862, ZNF876P, ZNF891, ZNFX1, ZNRF3-AS1, ZP1, ZPR1, ZRANB2-DT, ZSCAN21, ZSCAN30, ZSCAN31,
ZSWIM5, ZWILCH, ZZEF1, ZZZ3
